protein heterotetramerization
Homo sapiens, Harmonizome dataset GO Biological Process Annotations 2015

The formation of a protein heterotetramer, a macromolecular structure consisting of four noncovalently associated subunits, of which not all are identical. (Gene Ontology, GO_0051290)

Link: http://amigo.geneontology.org/amigo/term/GO:0051290
Set type: biological process

Genes (12):
- PDSS1 (decaprenyl diphosphate synthase subunit 1)
- S100A10 (S100 calcium binding protein A10)
- ANXA2 (annexin A2)
- H3-4 (H3.4 histone, cluster member)
- NLGN1 (neuroligin 1)
- ALDOC (aldolase, fructose-bisphosphate C)
- INSR (insulin receptor)
- RRM2 (ribonucleotide reductase regulatory subunit M2)
- LRP4 (LDL receptor related protein 4)
- CNGB1 (cyclic nucleotide gated channel subunit beta 1)
- PDSS2 (decaprenyl diphosphate synthase subunit 2)
- RRM1 (ribonucleotide reductase catalytic subunit M1)
